Organism: Homo sapiens
Source: IntOGen compendium of mutational cancer drivers

Drivers (15):
- AMER1 (APC membrane recruitment protein 1): loss of function, (4% of 54 samples, HARTWIG_WGS_READ_2023)
- APC (APC regulator of Wnt signaling pathway): loss of function, (65% of 54 samples, HARTWIG_WGS_READ_2023)
- BRAF (B-Raf proto-oncogene, serine/threonine kinase): activating, (4% of 54 samples, HARTWIG_WGS_READ_2023)
- EGFR (epidermal growth factor receptor): activating, (4% of 54 samples, HARTWIG_WGS_READ_2023)
- ERBB2 (erb-b2 receptor tyrosine kinase 2): activating, (6% of 54 samples, HARTWIG_WGS_READ_2023)
- FAT3 (FAT atypical cadherin 3): activating, (13% of 54 samples, HARTWIG_WGS_READ_2023)
- FBXW7 (F-box and WD repeat domain containing 7): loss of function, (6% of 54 samples, HARTWIG_WGS_READ_2023)
- KRAS (KRas proto-oncogene, GTPase): activating, (44% of 54 samples, HARTWIG_WGS_READ_2023)
- LRP1B (LDL receptor related protein 1B): activating, (7% of 54 samples, HARTWIG_WGS_READ_2023)
- NFATC2 (nuclear factor of activated T cells 2): loss of function, (6% of 54 samples, HARTWIG_WGS_READ_2023)
- NOTCH1 (notch receptor 1): activating, (6% of 54 samples, HARTWIG_WGS_READ_2023)
- SMAD4 (SMAD family member 4): activating, (11% of 54 samples, HARTWIG_WGS_READ_2023)
- SOCS1 (suppressor of cytokine signaling 1): activating, (4% of 54 samples, HARTWIG_WGS_READ_2023)
- TCF7L2 (transcription factor 7 like 2): loss of function, (7% of 54 samples, HARTWIG_WGS_READ_2023)
- TP53 (tumor protein p53): loss of function, (78% of 54 samples, HARTWIG_WGS_READ_2023)

Gene list: Driver genes in READ
Parent terms: is a Cancer driver genes, all tumour types
